Organism: Homo sapiens
Source: Enrichr library Cancer Cell Line Encyclopedia
Set type: genes highly expressed in a cancer cell line relative to other lines
Resource: https://portals.broadinstitute.org/ccle/home

Genes (102):
AACSP1, ACMSD, ACSBG1, ACSS2, AGAP11, ALDH1L1, ARHGDIG, BATF2, BCL2L14, BLTP1, CABS1, CALCRL, CATSPER2, CCDC78, CCN6, CCSER1, CD177, CDH12, CDNF, CES3, CREG2, CXCL3, DHDH, DIPK1C, DQX1,
DRD1, ETV7, FABP6, FAM182B, FBXL14, FRAS1, GARNL3, GATA4, GCC2, GCNT4, GIPC2, GPD1L, HELZ2, HOTTIP, HOXA11-AS, HOXA13, HOXA6, HS3ST5, IFNGR2, IGSF9B, KCNH8, LGR6, LINC02905, LIPF, LOC100505727,
LOC100507274, LOC100652856, LY6S-AS1, MLXIPL, MROH2A, MS4A14, MS4A7, NKD2, NOXO1, OAS2, OAS3, OASL, ODAM, OLA1, ONECUT3, OPLAH, OR51B2, OR51B5, OSR1, PCK1, PGGHG, PIK3C2G, PIWIL1, PLA2G3, PPP1R1B,
RASL11A, REG1A, REG1B, RPS6KC1, RSAD2, RUNX2, SCARNA2, SIM2, SLC22A13, SLC23A3, SLC25A41, SLC4A4, SLC6A20, SOSTDC1, SOX14, SUGT1P3, SULT1C2, SULT1E1, TEX12, TMEM167A, TNFSF9, TSHZ2, UTS2, WSCD2, ZMYND15,
ZNF236, ZNF556

Gene list: TGBC11TKB STOMACH
